Gene list: PMC2858611__F3
Species: Homo sapiens
Database: Harmonizome dataset PFOCR Pathway Figure Associations 2023
Description: Depiction of the "Reelin signalling in neurons" pathway generated by Ingenuity (Pathway Figure Optical Character Recognition, )
Study: PMC2858611
Link: https://pfocr.wikipathways.org/figures/PMC2858611__F3.html
Set type: pathway

Genes (16):
AKT1, APBB1, APOE, APP, ARHGEF9, CRKL, DAB1, FYN, GSK3B, HCK, ITGB1, LYZ, MAPK10, MAPK8IP1, MAPT, VLDLR
